GO term: cell dedifferentiation
Species: Canis lupus familiaris
Database: Gene Ontology annotations
Description: The process in which a specialized cell loses the structural or functional features that characterize it in the mature organism, or some other relatively stable phase of the organism's life history. Under certain conditions, these cells can revert back to the features of the stem cells that were their ancestors.
Identifier: GO:0043697
Parent terms: is a dedifferentiation; is a cellular developmental process
Aspect: biological process
Evidence codes: IEA electronic annotation

Genes annotated directly (2):
- CDK6 (cyclin dependent kinase 6): involved in, IEA
- FEZF2 (FEZ family zinc finger 2): involved in, IEA
